# PMC3236328__F1

Organism: Homo sapiens
Source: Harmonizome dataset PFOCR Pathway Figure Associations 2023
Set type: pathway

Main NFKB-activating pathways (Pathway Figure Optical Character Recognition, )

Genes (8):
TAB2, TRAF3, CD40, HAP1, RELB, TNF, TRAF2, TAB3

Study: PMC3236328
Link: https://pfocr.wikipathways.org/figures/PMC3236328__F1.html
